# regulation of organ growth

Organism: Homo sapiens
Source: Gene Ontology annotations
Aspect: biological process
Evidence codes: IBA biological aspect of ancestor; NAS non-traceable author statement

Any process that modulates the frequency, rate or extent of growth of an organ of an organism.

Genes annotated directly (3):
- LATS1 (large tumor suppressor kinase 1): involved in, IBA
- LATS2 (large tumor suppressor kinase 2): involved in, IBA
- SOD1 (superoxide dismutase 1): involved in, NAS PMID:16716898

Further genes annotated to more specific terms (67):
- GLI1 (GLI family zinc finger 1)
- RGS4 (regulator of G protein signaling 4)
- MIR25 (microRNA 25)
- MIR204 (microRNA 204)
- NOTCH1 (notch receptor 1)
- WT1 (WT1 transcription factor)
- G6PD (glucose-6-phosphate dehydrogenase)
- DUSP6 (dual specificity phosphatase 6)
- CCNB1 (cyclin B1)
- CDK1 (cyclin dependent kinase 1)
- TOMM70 (translocase of outer mitochondrial membrane 70)
- MIR509-1 (microRNA 509-1)
- FGFR2 (fibroblast growth factor receptor 2)
- IGF1 (insulin like growth factor 1)
- MIR17HG (miR-17-92a-1 cluster host gene)
- TGFBR3 (transforming growth factor beta receptor 3)
- NOG (noggin)
- RUNX1 (RUNX family transcription factor 1)
- ACACB (acetyl-CoA carboxylase beta)
- BASP1 (brain abundant membrane attached signal protein 1)
- WWC1 (WW and C2 domain containing 1)
- PTEN (phosphatase and tensin homolog)
- MIR222 (microRNA 222)
- GSK3A (glycogen synthase kinase 3 alpha)
- TP73 (tumor protein p73)
- MIR200B (microRNA 200b)
- TBX5 (T-box transcription factor 5)
- VGLL4 (vestigial like family member 4)
- PROX1 (prospero homeobox 1)
- MIR199A1 (microRNA 199a-1)
- YAP1 (Yes1 associated transcriptional regulator)
- BMP10 (bone morphogenetic protein 10)
- TBX20 (T-box transcription factor 20)
- MIR590 (microRNA 590)
- MIR1-1 (microRNA 1-1)
- IGF2 (insulin like growth factor 2)
- MEF2C (myocyte enhancer factor 2C)
- AKAP6 (A-kinase anchoring protein 6)
- MIR873 (microRNA 873)
- RGS2 (regulator of G protein signaling 2)
- TBX2 (T-box transcription factor 2)
- MIR19B1 (microRNA 19b-1)
- CAV3 (caveolin 3)
- SMO (smoothened, frizzled class receptor)
- FOXP1 (forkhead box P1)
- MIR19A (microRNA 19a)
- WWC2 (WW and C2 domain containing 2)
- MIR548C (microRNA 548c)
- SLC6A4 (solute carrier family 6 member 4)
- PIM1 (Pim-1 proto-oncogene, serine/threonine kinase)
- NRG1 (neuregulin 1)
- RBP4 (retinol binding protein 4)
- MIR208A (microRNA 208a)
- ZFPM2 (zinc finger protein, FOG family member 2)
- FGF2 (fibroblast growth factor 2)
- RBPJ (recombination signal binding protein for immunoglobulin kappa J region)
- CTDP1 (CTD phosphatase 1)
- WWC3 (WWC family member 3)
- PPARA (peroxisome proliferator activated receptor alpha)
- MIR199B (microRNA 199b)
- ERBB4 (erb-b2 receptor tyrosine kinase 4)
- EDN1 (endothelin 1)
- YY1 (YY1 transcription factor)
- KCNK2 (potassium two pore domain channel subfamily K member 2)
- BMPR1A (bone morphogenetic protein receptor type 1A)
- TGFBR1 (transforming growth factor beta receptor 1)
- PAK1 (p21 (RAC1) activated kinase 1)

Identifier: GO:0046620
Parent terms: is a regulation of developmental growth; is a regulation of multicellular organismal process
Regulates: regulates organ growth
Child terms with annotated genes: negative regulation of organ growth (29); positive regulation of organ growth (37); regulation of heart growth (60)
